# autosomal dominant distal hereditary motor neuronopathy

Organism: Rattus norvegicus
Source: Rat Genome Database disease ontology annotations
Evidence codes: ISO sequence orthology

A spinal muscular atrophy that is characterized by progressive distal motor weakness and muscular atrophy of the peripheral nervous system without sensory impairment, that is caused by anterior horn cell degeneration, and that has material basis in autosomal dominant inheritance.

Genes annotated directly (6):
- Bicd2 (BICD cargo adaptor 2): ISO from ClinVar PMID:23664116
- Dync1h1 (dynein cytoplasmic 1 heavy chain 1): ISO from ClinVar PMID:22459677
- Fig4 (FIG4 phosphoinositide 5-phosphatase): ISO from ClinVar
- Ighmbp2 (immunoglobulin mu DNA binding protein 2): ISO from ClinVar PMID:11528396
- Morc2 (MORC family CW-type zinc finger 2): ISO from ClinVar PMID:26659848
- Trpv4 (transient receptor potential cation channel, subfamily V, member 4): ISO from ClinVar PMID:10463355

Further genes annotated to more specific terms (19):
- Mpz (myelin protein zero)
- Fbxo38 (F-box protein 38)
- Reep1 (receptor accessory protein 1)
- Wars1 (tryptophanyl-tRNA synthetase 1)
- Hspb1 (heat shock protein family B (small) member 1)
- Hspb3 (heat shock protein family B (small) member 3)
- Pnpo (pyridoxamine 5'-phosphate oxidase)
- Setx (senataxin)
- Atp7a (ATPase copper transporting alpha)
- Dctn1 (dynactin subunit 1)
- Hspb8 (heat shock protein family B (small) member 8)
- Sptan1 (spectrin, alpha, non-erythrocytic 1)
- Slc5a7 (solute carrier family 5 member 7)
- Emilin1 (elastin microfibril interfacer 1)
- Bscl2 (BSCL2 lipid droplet biogenesis associated, seipin)
- Bag3 (BAG cochaperone 3)
- Scn11a (sodium voltage-gated channel alpha subunit 11)
- Gars1 (glycyl-tRNA synthetase 1)
- Nefl (neurofilament light chain)

Identifier: DOID:0111198
Synonyms: autosomal dominant dHMN; autosomal dominant distal hereditary motor neuropathy; autosomal dominant distal spinal muscular atrophy
Parent terms: is a autosomal dominant disease; is a spinal muscular atrophy
Child terms with annotated genes: autosomal dominant distal hereditary motor neuronopathy 15 (1); autosomal dominant distal hereditary motor neuronopathy 10 (1); autosomal dominant distal hereditary motor neuronopathy 11 (1); autosomal dominant distal hereditary motor neuronopathy 13 (1); autosomal dominant distal hereditary motor neuronopathy 7 (1); autosomal dominant distal hereditary motor neuronopathy 1 (1); autosomal dominant distal hereditary motor neuronopathy 14 (7); autosomal dominant distal hereditary motor neuronopathy 5 (3); autosomal dominant distal hereditary motor neuronopathy 12 (2); autosomal dominant distal hereditary motor neuronopathy 2 (4); autosomal dominant distal hereditary motor neuronopathy 3 (1); autosomal dominant distal hereditary motor neuronopathy 4 (2); autosomal dominant distal hereditary motor neuronopathy 6 (1); autosomal dominant distal hereditary motor neuronopathy 9 (1); autosomal dominant distal hereditary motor neuronopathy 8 (1)
